Gene list: chemical response variant WBPhenotype:0000523
Species: Caenorhabditis elegans
Database: WormEnrichr library Phenotypes WormBase 2018
Set type: genes associated with a phenotype

Genes (23):
- acdh-10 (putative medium-chain specific acyl-CoA dehydrogenase 10, mitochondrial)
- lat-1 (Latrophilin-like protein 1)
- F54D5.15 (ZM domain-containing protein)
- che-2 (WD_REPEATS_REGION domain-containing protein)
- cep-1 (Transcription factor cep-1)
- osm-6 (Intraflagellar transport protein 52 C-terminal domain-containing protein)
- bus-8
- F54D5.7 (putative glutaryl-CoA dehydrogenase, mitochondrial)
- mek-1 (Dual specificity mitogen-activated protein kinase kinase mek-1)
- F54D5.16 (pseudo)
- acox-1.6 (Acyl-coenzyme A oxidase)
- kat-1 (Acetyl-CoA acetyltransferase homolog, mitochondrial)
- sta-2 (Signal transducer and activator of transcription b)
- hadb-1 (putative 3-ketoacyl-CoA thiolase)
- pmp-2 (Peroxisomal Membrane Protein related)
- aak-2 (5'-AMP-activated protein kinase catalytic subunit alpha-2)
- try-15 (Peptidase S1 domain-containing protein)
- egl-8 (1-phosphatidylinositol 4,5-bisphosphate phosphodiesterase;1-phosphatidylinositol 4,5-bisphosphate phosphodiesterase beta egl-8;Phosphoinositide phospholipase C)
- nhr-49 (NR LBD domain-containing protein;Nuclear hormone receptor family member nhr-49)
- skn-1 (BZIP domain-containing protein;Protein skinhead-1)
- mec-4 (Degenerin mec-4)
- dhc-1 (Dynein heavy chain, cytoplasmic)
- F54D5.24 (FTH domain-containing protein)
